Organism: Homo sapiens
Source: DGIdb

Targets (4):
- NOS1 (nitric oxide synthase 1): NCI
- AGTR1 (angiotensin II receptor type 1): NCI
- ESR2 (estrogen receptor 2): modulator; ChEMBL
- ESR1 (estrogen receptor 1): modulator; ChEMBL

Compound: IDOXIFENE
